microRNA set: photoreceptor outer segment
Species: Mus musculus
Database: miEAA, miRPathDB GO Cellular component mature

microRNAs (12):
- mmu-miR-1191b-3p
- mmu-miR-1224-5p
- mmu-miR-130a-3p
- mmu-miR-130b-3p
- mmu-miR-208a-3p
- mmu-miR-208b-3p
- mmu-miR-301a-3p
- mmu-miR-3079-5p
- mmu-miR-34b-3p
- mmu-miR-466f-5p
- mmu-miR-499-5p
- mmu-miR-7650-3p
